CCDC63 (Homo sapiens): relations recorded in curated interaction databases

CCDC63 interacts with H2BC5 (IntAct/BioGRID) [PMID 30021884]; H2BC9 (IntAct/BioGRID) [PMID 30021884]; PROM1 (IntAct) [PMID 23084749].